Gene list: Astrocytoma
Species: Homo sapiens
Database: Harmonizome dataset ClinVar Gene-Phenotype Associations 2025
Description: A glial tumor of the brain or spinal cord showing astrocytic differentiation. It includes the following clinicopathological entities: pilocytic astrocytoma, diffuse astrocytoma, anaplastic astrocytoma, pleomorphic xanthoastrocytoma, subependymal giant cell astrocytoma, and glioblastoma.. Neoplasms of the brain and spinal cord derived from glial cells which vary from histologically benign forms to highly anaplastic and malignant tumors. Fibrillary astrocytomas are the most common type and may be classified in order of increasing malignancy (grades I through IV). In the first two decades of life, astrocytomas tend to originate in the cerebellar hemispheres; in adults, they most frequently arise in the cerebrum and frequently undergo malignant transformation (MeSH).|Neoplasms of the brain and spinal cord derived from glial cells which vary from histologically benign forms to highly anaplastic and malignant tumors. Fibrillary astrocytomas are the most common type and may be classified in order of increasing malignancy (grades I through IV). In the first two decades of life, astrocytomas tend to originate in the cerebellar hemispheres; in adults, they most frequently arise in the cerebrum and frequently undergo malignant transformation. (From Devita et al., Cancer: Principles and Practice of Oncology, 5th ed, pp2013-7; Holland et al., Cancer Medicine, 3d ed, p1082) (Experimental Factor Ontology, EFO_0000272)
Link: https://www.ncbi.nlm.nih.gov/medgen/C0004114
Set type: phenotype
Association: gene-phenotype associations by crowd-sourced curation
Measurement: genetic association by literature curation

Genes (4):
- CPLANE1 (ciliogenesis and planar polarity effector complex subunit 1)
- ATRX (ATRX chromatin remodeler)
- MAGI1 (membrane associated guanylate kinase, WW and PDZ domain containing 1)
- TP53 (tumor protein p53)
